Organism: Homo sapiens
Source: KEA3, PIPs library
Content: binding partners predicted by PIPs

Interacting proteins (8):
CLK1, DUSP14, DUSP21, FGR, NCK2, PTPN2, WAS, WASL

Kinase: CLK3 (CDC like kinase 3)
